palmitoyl-CoA ligase activity
Candida dubliniensis CD36, Gene Ontology annotations

Catalysis of the reaction: ATP + palmitic acid + CoA = AMP + diphosphate + palmitoyl-CoA.

Identifier: GO:0090433
Synonyms: palmitoyl-CoA synthetase activity
Parent terms: is a long-chain fatty acid-CoA ligase activity
Aspect: molecular function
Evidence codes: IEA electronic annotation

Genes annotated directly (1):
- FAA4 (long-chain fatty acid-CoA ligase): enables, IEA
